Organism: Rattus norvegicus
Source: miEAA, GO Annotations indirect mature

microRNAs (4):
- rno-miR-133a-3p
- rno-miR-150-5p
- rno-miR-290
- rno-miR-342-3p

microRNA set: mucus secretion (GO:0070254)
